Adrb1
Mus musculus, miEAA, miRTarBase mature

microRNAs (3):
mmu-miR-133a-3p, mmu-miR-129-5p, mmu-miR-511-5p
